Gene list: carbamoyl-phosphate synthase complex
Species: Homo sapiens
Database: Enrichr library Jensen COMPARTMENTS
Set type: proteins located in a subcellular compartment
Resource: http://compartments.jensenlab.org/

Genes (24):
PPIA, HADHA, KLRG1, HHAT, SELL, H1-0, 28S, NAGS, PI4K2A, OTC, ARG2, SIRT5, MDH1, EIF5B, STX8, TBX21, CPA1, CA3, ENPEP, BHMT, CD27, PHB1, CRYZ, ALDH1L2
